# peritoneal mesothelioma

Organism: Xenopus tropicalis
Source: Alliance of Genome Resources disease annotations
Evidence codes: IEA electronic annotation

A peritoneum cancer that develops from cells of the mesothelium and is located in the peritoneum.

Associated genes (1):
- traf7 (TNF receptor associated factor 7): implicated via orthology, IEA based on TRAF7 (Hsa)

Identifier: DOID:1788
Synonyms: advanced malignant mesothelioma of peritoneum; advanced malignant peritoneal mesothelioma; malignant mesothelioma of peritoneum; malignant peritoneal mesothelioma
Parent terms: is a peritoneum cancer; is a malignant mesothelioma
